GO term: regulation of centromeric sister chromatid cohesion
Species: Homo sapiens
Database: Gene Ontology annotations
Description: Any process that modulates the frequency, rate or extent of sister chromatid cohesion in the centromeric region of a chromosome.
Identifier: GO:0070602
Synonyms: regulation of sister chromatid cohesion at centromere
Parent terms: is a regulation of sister chromatid cohesion
Regulates: regulates centromeric sister chromatid cohesion
Child terms with annotated genes: regulation of maintenance of mitotic sister chromatid cohesion, centromeric (2)
Aspect: biological process
Evidence codes: IBA biological aspect of ancestor; IEA electronic annotation; IMP mutant phenotype; NAS non-traceable author statement

Genes annotated directly (3):
- CTCF (CCCTC-binding factor): involved in, NAS PMID:18550811
- AXIN2 (axin 2): involved in, IMP PMID:20300119; IBA
- CTNNB1 (catenin beta 1): involved in, IMP PMID:20300119; IEA

Further genes annotated to more specific terms (2):
BUB1, NAA10
